Organism: Homo sapiens
Source: Harmonizome dataset DISEASES Text-mining Gene-Disease Association Evidence Scores
Set type: disease
Association: gene-disease associations from automated text-mining of biomedical literature
Measurement: association by text-mining

Genes (801):
CD79A, THY1, ALB, PRTN3, MPO, NPHS2, PLA2R1, NPHS1, ACE, SPG7, TGFB1, ACTN4, FN1, SYNPO, FBXL20, PIGN, CFP, C3, LRP2, C1GALT1C1, COL4A3, LYZ, EDA, CD2AP, CD4,
C1GALT1, CCL2, TRPC6, CFH, ICAM1, MPV17, TRIAP1, PLA2G1B, INF2, CFHR5, CD68, MYH9, APOL1, SERPINB7, IL1B, PCNA, B2M, REN, PTPRO, WT1, CR1, PDGFB, TNF, CABIN1, CSGALNACT1,
GNS, IL6, SLK, HSP90AA1, CYCS, CFB, COL4A5, RARA, COL4A4, FTH1, HLA-A, PLG, PIGA, FCGR2B, PTPRU, AGT, C1S, C4A, VCAM1, SPP1, SERPINE1, CFI, HLA-DRB1, TLR9, UMOD,
LYN, SCGB1A1, MME, SELP, ST6GALNAC2, RAPGEF1, SEBOX, CD44, HBE1, MYO1E, MIF, TLR7, CFHR3, CRP, NID1, F3, DCN, POMC, CD46, C5AR1, TLR3, LCN2, SDC2, CCR2, IL10,
CCN2, PTH, PDGFD, TF, HAVCR1, TNFSF13B, IFNA1, SMPDL3B, CTSG, MUC20, CDSN, IL2, CCR5, PIGR, SKA1, FMN1, SOD2, CFHR1, EDN1, AGTR1, CST3, HLA-B, IL36A, SELE, MMP2,
FTL, LTF, IL1RN, FGF2, COX5A, IL4, HLA-DQA1, PLCE1, HLA-DQA2, C1R, NOS2, SMAD2, CD59, CD19, CCL3, BPI, ADM, MMP9, CPN1, CD55, CCL5, PDGFA, IL1A, NPPA, JUN,
VEGFA, C2, SMARCAL1, TIMP1, CD5, BGN, LCA10, CD40, LAMP2, CRYGN, TINAG, IGHA1, S100B, PTPRC, FOXP3, MASP1, TNC, VWF, NAGA, TFRC, F12, CDK2, ALPL, ACTG1, MYD88,
MIR192, FBRS, UBC, HLA-C, ALPG, ARGLU1, HIKESHI, CXCL8, ALPP, SMAD7, TSLP, CD40LG, GLB1, F8, RPS27A, KIRREL1, SELL, ACTB, SERPINC1, SKA2, ITGAL, OR1L6, EZR, CD80, CAT,
HORMAD2, CMA1, CDKN2A, NR3C1, TNFRSF1B, CENPV, PLAU, UBB, CCR1, TNS2, FCGR2A, RBMS1, ELANE, GAPDH, CXCL10, THBD, NOS3, GALK2, TBX1, CX3CR1, CXCR3, AZU1, SERPINF2, H2AC20, H2AC19,
H2AC18, FCGR1A, MN1, CSN1S1, MBL2, RNASEH2A, THBS1, TLR4, FANCB, ILK, F5, CXCR5, CTLA4, ENPEP, ITGAM, GATM, CR2, DCLK3, HBEGF, GALNT2, PPP4R1, HBA2, FCGR3B, IL2RA, PPARG,
TGFBR2, IL27RA, CDKN1B, GAS6, IFNA2, DECR1, ALOX5, DNTT, SHROOM3, ITGB2, TNFSF13, CXCL16, RAG1, NELFCD, MTG1, STAT3, ACE2, SERPINB8, HP, FCGRT, FASLG, NOS1, OAT, PLAT, GZF1,
HPR, BCR, LAMB2, AXL, F2RL1, AFF2, NFKBIA, PLEKHH2, IL17A, HMOX1, HLA-DQB1, DDN, C1QA, FOS, SYK, CD34, HLA-DQB3, MTOR, FCAR, LAMC1, INS, NT5C, AKT1, FCAMR, F2,
TSPO, LILRA6, GJB6, CXCL9, SMAD3, ACTL7B, BABAM1, NOTO, PPBP, CXCL1, CCL13, TG, NDUFA5, TJP1, ITGA4, SFMBT1, CD276, CLCN5, TNFSF12, AMBP, CFHR4, BSX, HBA1, FYN, CASP3,
TNFRSF1A, CCNI, SNRPB2, GCA, ICAM3, F13A1, EDNRA, ADAMTS13, GPX4, KNG1, RCC1, PDXP, ANGPTL4, PER2, RIGI, CD86, HMGA2, PF4, CYP11B2, PDGFC, SCLY, PCLAF, CD300LG, GPX5, PAX2,
SERPINB1, TIMP2, MIR148B, ZFYVE9, BTK, PLA2G4A, APOB, TBXAS1, TGFB3, CX3CL1, IGSF5, ASGR2, GPX1, ETS1, PODXL, CD209, KLF15, LCK, TFPI, NES, SKA3, PLEKHA2, ASGR1, HLA-DPB1, CXCR6,
AKR1B1, RTF1, CCL20, FDCSP, CDKN1A, FUT4, ANXA5, GUSB, CLDN1, DYNLT1, HERC4, MST1, ACTL7A, CUBN, AICDA, CDH1, FBLL1, RAMP2, SPARC, MRC1, CLDN7, HIF1AN, SRC, CFD, PTGS2,
FOXG1, UBE2W, LPA, CCN3, KIR2DL3, CCL4, TAAR8, GOT2, ELMO1, TUB, KLF10, NFKBID, TLR2, TBX20, EGR1, APOE, ADAM19, PPIG, NKG7, IL5RA, ALG13, MAPK8, DNASE1, GADD45G, H2AC14,
H2AC7, P3H4, H2AZ2, H2AB2, H2AB1, MACROH2A2, H2AJ, H2AC12, IL23A, SNX16, KLKB1, HLA-E, RAF1, H2AC17, PDSS2, ACTN1, CD8A, PFN1, F10, SCO1, KIRREL2, HPX, H2AC4, H2AC8, TLR1,
LCAT, AVP, MECOM, OTUB1, PTPN6, MEP1B, C1orf174, H2AC11, PER1, MAPK1, APCS, CSF1R, HLA-DRB4, OGN, SCARB2, PON1, MKNK1, MGP, AMOTL1, NRP1, HIPK2, PDGFRB, SZRD1, AKR1C2, CXCL2,
ENAH, PLCG1, IL13, SERPING1, COQ2, CCND1, HSP90B1, DPP4, ANPEP, BAX, NFKBIB, IL18, THBS2, SRRM2, MACROH2A1, ITGAX, CASP8, TNFRSF6B, TGFB2, CARD17P, NPR1, KLK1, MMP12, GUCY2C, TRIM46,
PGM1, ITGA3, CSF2, APOA1, HPSE, BCL2, F2R, VWCE, GGT1, SERPINH1, SGK1, SLC22A17, CDC27, POP4, OPTN, ACP3, STC1, VCL, VASN, LGALS8, GC, C5, TGM2, TBX21, INHBA,
MEFV, JUND, ODC1, TMEM245, HERC3, POLR3D, NPNT, TMPRSS13, SORD, SEMA4D, RND3, ASAP1, THEM5, MFF, ARNT, BCAM, SLC7A6, UAP1, ALG10, TTK, TMSB10, LMX1B, MAPK13, BLOC1S4, C4B,
BORA, SESN2, EBI3, CCR6, PLXNB1, CRHBP, FMN2, IL17RA, NCK1, PLCH2, SERPINA4, IFI27, LEO1, NASP, DDX5, MDH2, BHLHE22, MDH1, DPF2, LAMA1, ICOSLG, AFM, LEMD3, JAG1, NGDN,
FRAT1, MDK, PDLIM2, MMP16, DPAGT1, PGA3, PGA4, MX2, SPATA21, PLXNA1, HIF1A, CASR, LZTS1, SNF8, ARHGAP24, ETHE1, SDK1, DUOXA1, MAP3K13, DDR1, MAFB, NUCB2, HAT1, C3AR1, SCG5,
SLC5A3, BCO1, UBE2Q2, NXF5, IQGAP1, APOL2, SMCP, ADIPOQ, HSPB6, RNF34, ETV4, MAP3K12, ERF, WAS, CTNNAL1, DCAF7, NRP2, ARHGEF2, EYA1, PFN4, IRX2-DT, DGCR6, PLA2G2A, PPOX, PREB,
MNT, EPHA1, TFDP2, P2RY6, WTIP, LY75, HHAT, MXI1, BAIAP2, CMIP, MLEC, PFN2, KRT83, SIK1, YWHAE, SALL2, PLAUR, IGHV1-2, MAL, RRM1, SIX5, CTSB, TPM1, TPSG1, LIG3,
NAT8, MAP3K11, NPB, PRKG1, CD151, TNNT1, ZNF266, SPN, ESPN, LPL, EFNB1, CD5L, LAMP3, CFHR2, PPAN-P2RY11, P2RY11, ARPP21, LHX1, THEM4, ACTA1, MTMR3, COL8A1, KRT8, FGA, PGC,
CERS2, CSNK2B, SLC22A8, FCN2, CSN3, PIP5K1B, EPAS1, TNFRSF12A, APEH, RAB23, IGHMBP2, SLC3A1, CDKN1C, USP2, LRPAP1, MX1, SIX1, CNOT2, VLDLR, ECT2, MUCL1, NIN, ROBO4, BCL2L11, HLA-DRB5,
KCNN4, KAT2B, DDIT3, IL6R, TLR6, LDLR, HSPG2, ANXA7, PRAMEF9, QPRT, AGTRAP, PAGE5, TSKU, ADD1, NOTCH1, AMELY, ASCC3, RORC, ACVR2B, ARHGAP35, RAP1GAP, NTRK1, SPO11, PDE4A, MGAM,
DNAI1, TFR2, CNTN4, AMELX, SLC3A2, CLEC4C, CD48, SEMA3A, MMP14, XPR1, MASP2, PSMB9, BEST3, CDC42, REXO1L1P, TAGLN, PIAS1, DPEP1, PARK7, BMPR1B, TRPM6, NBPF1, PXK, DSE, ANK3,
PIAS2, NOTCH2, LACTB, PLA2G10, MGAT4C, DNMT3B, CKM, RPS6KA5, NOTCH2NLA, DAG1, WDR11, COL8A2, FCRL4, CD47, ZYX, PTAFR, CYP7A1, ITGAV, FCN1, NPHP4, IGLL1, P2RY2, ZMIZ1, HAND2, ERC1,
CSRP3, RHD, STOM, DNM2, PLA2G7, MAP3K7, PROCR, COX4I1, CDIPT, PDE5A, FSCN1, TLR5, CSF1, RDX, SERPINE2, CXCL13, LBR, PIAS3, NPHP1, SMAD6, PER3, CSK, MIR217, ADAM17, SLC34A1,
TINF2

Gene set: glomerulonephritis
A nephritis that causes inflammation of the glomeruli located_in kidney. (Human Disease Ontology, DOID_2921)
